# positive regulation of toll-like receptor 9 signaling pathway

Organism: Xenopus laevis
Source: Gene Ontology annotations
Aspect: biological process
Evidence codes: ISS sequence or structural similarity

Any process that activates or increases the frequency, rate, or extent of toll-like receptor 9 signaling pathway.

Genes annotated directly (1):
- slc15a4.L (solute carrier family 15 member 4 L homeolog): acts upstream of or within, ISS

Identifier: GO:0034165
Synonyms: positive regulation of TLR9 signaling pathway; positive regulation of toll-like receptor 9 signalling pathway
Parent terms: is a regulation of toll-like receptor 9 signaling pathway; is a positive regulation of pattern recognition receptor signaling pathway; is a positive regulation of intracellular signal transduction
Regulates: positively regulates toll-like receptor 9 signaling pathway
